Organism: Homo sapiens
Source: GenCC gene-disease validity submissions

Genes (1):
- IRF6 (interferon regulatory factor 6): strong (autosomal dominant, Ambry Genetics)

Disease: popliteal pterygium syndrome
Identifier: MONDO:0017435
